negative regulation of small GTPase mediated signal transduction (GO:0051058)
Drosophila melanogaster, FlyEnrichr library GO Biological Process 2018

Set type: genes annotated to a Gene Ontology biological process

Genes (18):
Akap200, alph, aop, chb, heix, klu, Lk6, MESR3, MESR4, MESR6, msn, NFAT, Ptp61F, RapGAP1, RasGAP1, raskol, S6kII, sty
